# Stage IV Bladder Cancer AJCC v6

Organism: Homo sapiens
Source: Enrichr library DisGeNET
Set type: genes associated with a disease
Resource: https://www.disgenet.org

Genes (22):
- ABCB1 (ATP binding cassette subfamily B member 1)
- ADAM15 (ADAM metallopeptidase domain 15)
- AKT1 (AKT serine/threonine kinase 1)
- AKT3 (AKT serine/threonine kinase 3)
- ARHGDIB (Rho GDP dissociation inhibitor beta)
- ATF3 (activating transcription factor 3)
- CAV1 (caveolin 1)
- ERBB2 (erb-b2 receptor tyrosine kinase 2)
- FOXO1 (forkhead box O1)
- GLI2 (GLI family zinc finger 2)
- MIR145 (microRNA 145)
- MMP9 (matrix metallopeptidase 9)
- MTOR (mechanistic target of rapamycin kinase)
- PIK3CA (phosphatidylinositol-4,5-bisphosphate 3-kinase catalytic subunit alpha)
- PIK3CB (phosphatidylinositol-4,5-bisphosphate 3-kinase catalytic subunit beta)
- PIK3CD (phosphatidylinositol-4,5-bisphosphate 3-kinase catalytic subunit delta)
- PIK3CG (phosphatidylinositol-4,5-bisphosphate 3-kinase catalytic subunit gamma)
- POU5F1 (POU class 5 homeobox 1)
- RRM1 (ribonucleotide reductase catalytic subunit M1)
- SHH (sonic hedgehog signaling molecule)
- SLC22A3 (solute carrier family 22 member 3)
- STAT3 (signal transducer and activator of transcription 3)
